Gene set: decreased circulating gonadotropin level
Species: Mus musculus (genes given as human orthologs)
Database: Harmonizome dataset MPO Gene-Phenotype Associations
Description: less than the normal blood concentration of the peptide hormones that stimulate gonadal functions such as gametogenesis and sex steroid hormone production in the ovary and the testis (Mammalian Phenotype Ontology, MP_0003363)
Link: http://www.informatics.jax.org/searches/Phat.cgi?id=MP:0003363
Set type: phenotype
Association: gene-phenotype associations from phenotyping studies of knockout mice
Measurement: association by various assays depending on phenotype

Genes (42):
- VIP (vasoactive intestinal peptide)
- ADCYAP1 (adenylate cyclase activating polypeptide 1)
- LATS1 (large tumor suppressor kinase 1)
- SST (somatostatin)
- IRS2 (insulin receptor substrate 2)
- CDK4 (cyclin dependent kinase 4)
- GNRHR (gonadotropin releasing hormone receptor)
- LHX3 (LIM homeobox 3)
- KISS1 (KiSS-1 metastasis suppressor)
- FOXN1 (forkhead box N1)
- KISS1R (KISS1 receptor)
- CLOCK (clock circadian regulator)
- OTX2 (orthodenticle homeobox 2)
- LIN28A (lin-28 RNA binding posttranscriptional regulator A)
- NHLH2 (nescient helix-loop-helix 2)
- GNRH1 (gonadotropin releasing hormone 1)
- TRHR (thyrotropin releasing hormone receptor)
- CORT (cortistatin)
- PRL (prolactin)
- GHR (growth hormone receptor)
- CRTC1 (CREB regulated transcription coactivator 1)
- ESR1 (estrogen receptor 1)
- NTRK2 (neurotrophic receptor tyrosine kinase 2)
- NPEPPS (aminopeptidase puromycin sensitive)
- LHCGR (luteinizing hormone/choriogonadotropin receptor)
- ACVR2A (activin A receptor type 2A)
- UBE2Q1 (ubiquitin conjugating enzyme E2 Q1)
- MARK2 (microtubule affinity regulating kinase 2)
- INHA (inhibin subunit alpha)
- NPC1 (NPC intracellular cholesterol transporter 1)
- JUND (JunD proto-oncogene, AP-1 transcription factor subunit)
- PROP1 (PROP paired-like homeobox 1)
- FSHB (follicle stimulating hormone subunit beta)
- AR (androgen receptor)
- SIRT1 (sirtuin 1)
- SOD1 (superoxide dismutase 1)
- NOS1 (nitric oxide synthase 1)
- POU1F1 (POU class 1 homeobox 1)
- PGR (progesterone receptor)
- NR1H3 (nuclear receptor subfamily 1 group H member 3)
- CGA (glycoprotein hormones, alpha polypeptide)
- AMH (anti-Mullerian hormone)
